Gene set: cAMP metabolic process
Species: Homo sapiens
Database: Harmonizome dataset GO Biological Process Annotations 2023
Description: The chemical reactions and pathways involving the nucleotide cAMP (cyclic AMP, adenosine 3',5'-cyclophosphate). (Gene Ontology, GO_0046058)
Link: http://amigo.geneontology.org/amigo/term/GO_0046058
Set type: biological process
Association: gene-biological process associations from curated gene annotations
Measurement: association by literature curation

Genes (13):
- ADCY2 (adenylate cyclase 2)
- ADCY1 (adenylate cyclase 1)
- PTHLH (parathyroid hormone like hormone)
- PTH (parathyroid hormone)
- ADCY8 (adenylate cyclase 8)
- ADCY10 (adenylate cyclase 10)
- ADCY5 (adenylate cyclase 5)
- ADCY3 (adenylate cyclase 3)
- ADCY7 (adenylate cyclase 7)
- EPHA2 (EPH receptor A2)
- ADCY9 (adenylate cyclase 9)
- ADCY6 (adenylate cyclase 6)
- ADCY4 (adenylate cyclase 4)
